Disease: Dental Fluorosis, Acquired
Species: Homo sapiens
Database: DisGeNET, all sources
UMLS: C0026618
Class: Disease or Syndrome

Score 0.1 to 0.3 (3):
- DNM1L (dynamin 1L)
- FIS1 (fission, mitochondrial 1)
- MFN1 (mitofusin 1)

Score below 0.1, mostly text-mined (59):
- ESR1 (estrogen receptor 1)
- COL1A2 (collagen type I alpha 2 chain)
- BGLAP (bone gamma-carboxyglutamate protein)
- MMP2 (matrix metallopeptidase 2)
- MMP20 (matrix metallopeptidase 20)
- AQP5 (aquaporin 5)
- CALCR (calcitonin receptor)
- COMT (catechol-O-methyltransferase)
- GSTP1 (glutathione S-transferase pi 1)
- MMP9 (matrix metallopeptidase 9)
- MPO (myeloperoxidase)
- PRL (prolactin)
- TGFB1 (transforming growth factor beta 1)
- TP53 (tumor protein p53)
- VDR (vitamin D receptor)
- ACAN (aggrecan)
- ALOX15 (arachidonate 15-lipoxygenase)
- BCL2 (BCL2 apoptosis regulator)
- RUNX2 (RUNX family transcription factor 2)
- CDKN2A (cyclin dependent kinase inhibitor 2A)
- CLCN7 (Cl-/H+ antiporter 7)
- CLU (clusterin)
- DCX (doublecortin)
- DLX1 (distal-less homeobox 1)
- DLX2 (distal-less homeobox 2)
- ESR2 (estrogen receptor 2)
- ESRRB (estrogen related receptor beta)
- FRZB (frizzled related protein)
- GPR18 (G protein-coupled receptor 18)
- SMAD3 (SMAD family member 3)
- MGMT (O-6-methylguanine-DNA methyltransferase)
- MLH1 (mutL homolog 1)
- MMP13 (matrix metallopeptidase 13)
- NFATC1 (nuclear factor of activated T cells 1)
- MAPK8 (mitogen-activated protein kinase 8)
- PTH (parathyroid hormone)
- ROS1 (ROS proto-oncogene 1, receptor tyrosine kinase)
- SOD1 (superoxide dismutase 1)
- SOD2 (superoxide dismutase 2)
- TGFBR2 (transforming growth factor beta receptor 2)
- TIMP1 (TIMP metallopeptidase inhibitor 1)
- TIMP2 (TIMP metallopeptidase inhibitor 2)
- TUFT1 (tuftelin 1)
- COL14A1 (collagen type XIV alpha 1 chain)
- TNFSF11 (TNF superfamily member 11)
- SIRT1 (sirtuin 1)
- TFIP11 (tuftelin interacting protein 11)
- HPGDS (hematopoietic prostaglandin D synthase)
- OSTM1 (osteoclastogenesis associated transmembrane protein 1)
- ODAM (odontogenic, ameloblast associated)
- MIER1 (MIER1 transcriptional regulator)
- MMP25 (matrix metallopeptidase 25)
- SLCO6A1 (solute carrier organic anion transporter family member 6A1)
- ATP6V0D2 (ATPase H+ transporting V0 subunit d2)
- SACK1H (scaffolding CK1 anchoring protein H)
- GSTK1 (glutathione S-transferase kappa 1)
- MIR155 (microRNA 155)
- MIR200C (microRNA 200c)
- H3P10 (H3 histone pseudogene 10)
